microRNA family: miR-543 (seed AACAUUC)
Species: Homo sapiens
Database: TargetScanHuman 8.0
Description: Members: hsa-miR-543 AAACAUUCGCGGUGCACUUCUU
Method: default predictions from seed matches in 3' UTRs; a lower score predicts stronger repression

Cumulative weighted context++ score -0.4 or lower (5):
- CYP3A5 (cytochrome P450 family 3 subfamily A member 5)
- FBXO34 (F-box protein 34)
- NANP (N-acetylneuraminic acid phosphatase)
- TAF13 (TATA-box binding protein associated factor 13)
- TMEM203 (transmembrane protein 203)

Score from -0.4 to -0.2 (71):
GPBP1 B3GALT1 GPR3 MACIR EPS8 SCP2 DDX52 CLVS1 HS3ST3A1 ZFAND5 CTDSPL TNFSF11 UBE2M NCK2 KIN SLC10A7 GPCPD1 CEP15 ID4 CALB1 SAMD4A IL1A EEF2KMT LMO1 ERAS
RRAGA COQ8A STRBP PCBP1 ABHD13 C12orf56 EIF1 FAM204A FKBP4 AK3 SMIM7 TCERG1 AKAP5 DLX1 FMNL2 FAM86C1P MIA2 ATXN3 LRRC8D NMT2 FBXO47 ING1 SIRT1 SERPINI1 FAM117A
CYB5R4 CCAR1 TUSC3 PYURF METAP1 INO80C KLF7 RNF13 FHIP1B MLF1 DNAJC10 RNF115 TSPAN7 LEAP2 FHIP1A BIRC6 MTARC2 SDF2L1 EIF4A2 POC1B-GALNT4 PAWR

Score weaker than -0.2, or not scored (681):
AASDHPPT, ABCD2, ABR, AC012215.1, ACOX1, ACTR10, ACVR1C, ACVR2B, ADAM9, ADARB2, ADCY6, ADGRA2, ADGRB3, AGFG1, AGO1, AHCTF1, AHCY, AKAP6, AMD1, AMER2, ANKRD13C, ANKRD40, ANKRD50, ANKS1A, ANTXR2,
AP1AR, AP4E1, AP5M1, APLF, APPBP2, ARHGAP26, ARHGAP35, ARHGEF2, ARID3B, ARIH1, ARL4A, ARL5B, ARL6, ARMC8, ARNT2, ASXL3, ATL2, ATP11A, ATP6V1A, ATRN, AZIN1, BACH2, BAZ2B, BCKDHB, BCL7A,
BEND4, BHLHE40, BICD1, BLTP3B, BMP2, BNC2, BRK1, BTAF1, BTBD3, BTG1, C16orf95, C1GALT1, C1QTNF7, C2orf68, CA5B, CAB39, CACNB4, CACUL1, CADM1, CAMK2G, CAND1, CASK, CASKIN2, CBL, CBX3,
CBX5, CCDC171, CCDC88C, CCN1, CCNJ, CDH11, CDH2, CDK14, CDS2, CELF2, CEMIP, CENPO, CEP41, CEP85L, CERS5, CFL1, CGGBP1, CHN1, CHRNE, CHSY3, CILK1, CLCC1, CLMN, CLOCK, CLPX,
CNNM2, COL16A1, COPS2, CORO1C, COX7B, CPD, CPEB2, CPEB4, CREBBP, CREBL2, CREBRF, CRK, CTDSPL2, CTH, CTSV, CTTNBP2NL, CUL3, CUL4B, CXADR, CYFIP1, CYLD, CYP26B1, DBT, DCAF17, DCLK1,
DCP1A, DCP2, DCUN1D1, DDI2, DDX3X, DDX46, DENND5B, DGAT2, DIP2C, DKK2, DLGAP2, DMC1, DMRTA2, DMXL2, DNAJB1, DNAJB14, DNAJB5, DNAJC5, DNAL1, DOCK11, DOCK7, DR1, DRGX, DSTN, DYNC1LI2,
DYRK2, E2F7, EEA1, EEF1A1, EEIG1, EFR3B, EGR1, EIF2AK4, EIF4E3, ELAVL2, ELAVL4, ELL, EMC1, EML5, EMSY, EN2, ENAH, ENOX2, ENTREP3, EPB41, EPC2, EPG5, ERBB4, ERLIN1, ERLIN2,
ERVMER34-1, ETV3, EXOSC2, EYA3, EYA4, FAHD2A, FAM117B, FAM184B, FAM222A, FAM76A, FAXC, FBXL3, FBXO21, FBXO33, FGF12, FIGN, FLJ00388, FLRT2, FMO3, FNDC3B, FNIP2, FOXB1, FOXD1, FOXD3, FOXJ2,
FOXP1, FOXP2, FXR1, FZD4, G3BP1, GABRA1, GABRB2, GALNT1, GAPVD1, GATA6, GDF6, GFI1, GFPT1, GFRA1, GID4, GJB1, GJC1, GK5, GMFB, GNAO1, GNAQ, GNG2, GPR137B, GPR180, GPT2,
GRAMD4, GREM1, GRIK2, GRIN2A, GRM1, GRM5, GRM8, GUF1, HAPLN1, HAPSTR1, HAUS3, HCN1, HECA, HEG1, HELZ, HEPHL1, HERPUD1, HEY2, HGF, HIC2, HIPK2, HMGA2, HMGB2, HNMT, HNRNPU,
HS6ST1, HSPA12A, HSPA13, HSPA4L, IGFBP4, IKZF3, IL10, IL1RAPL1, IL33, IMMT, ING5, INHBA, IPMK, IPO5, IPPK, IQCJ-SCHIP1, IQGAP2, IREB2, ITGB8, JDP2, KANSL2, KARS1, KCNA1, KCNA3, KCNA4,
KCND3, KCNE3, KCNK10, KCNQ3, KCNS2, KCTD10, KCTD12, KDM5A, KDM5B, KIF4A, KLF3, KLHDC10, KLHL11, KLHL26, KLHL5, KLHL8, KMT2A, KMT2E, KPNA4, KRAS, KREMEN1, LAMP5, LARP4B, LCA5, LCP1,
LDLRAD4, LEPROTL1, LHX9, LIFR, LIN52, LINC01620, LMO3, LMTK2, LPIN2, LPP, LRP6, LRRC8A, LRRN1, M6PR, MAF, MAML2, MAP2K6, MAP7, MAPK1, MAPK6, MARCHF6, MARCKS, MARK2, MARVELD1, MATR3,
MEGF9, MEIS2, MELK, METAP2, METTL9, MFAP3L, MFSD2A, MGA, MGAT5, MICOS10, MIDEAS, MINAR1, MLLT6, MLXIP, MON2, MRPL22, MSI2, MSL2, MTA1, MTCH2, MTF1, MTF2, MTHFD1L, MXI1, MYSM1,
NAALADL2, NACC2, NALF2, NCKAP1, NEGR1, NEMP1, NFAT5, NFATC2, NFIB, NHLRC2, NHSL3, NIPBL, NKRF, NME6, NOL4, NPAS3, NPTN, NPTXR, NR1D2, NR6A1, NRXN3, NUCLEOLIN, NUDT21, NUMA1, NUP43,
NWD2, OCLN, ONECUT2, ORC6, OSBPL3, OSM, PAFAH1B2, PAK5, PANK3, PAPOLG, PBX1, PBX3, PCDH8, PCDHA1, PCDHA10, PCDHA11, PCDHA12, PCDHA13, PCDHA2, PCDHA3, PCDHA4, PCDHA5, PCDHA6, PCDHA7, PCDHA8,
PCDHA9, PCDHAC1, PCDHAC2, PCF11, PCGF5, PCNP, PCSK1, PCSK5, PCYOX1, PDAP1, PDE4D, PDE5A, PDE7A, PDIK1L, PDS5B, PDXDC1, PEAK1, PEG3, PHIP, PHOX2B, PIAS1, PIK3CA, PIK3CB, PJA2, PKIA,
PKNOX1, PKNOX2, PLA2G4A, PLAG1, PLEKHA3, PLG, PLXNC1, PODXL, POLA2, POMT2, PPARGC1A, PPARGC1B, PPIL4, PPP1CB, PPP2R2C, PPTC7, PRDM10, PRDM16, PRKAA2, PRKG1, PROX1, PSPC1, PTEN, PTGR2, PTGR3,
PTP4A1, PTPN3, PTPRD, PTRH2, PURB, PWWP2A, PYGO1, RAB11A, RAB18, RAB21, RAB30, RAB9A, RABGEF1, RABL3, RALGAPA2, RAP1A, RAP2B, RASAL2, RASSF2, RASSF8, RBFOX1, RBM18, RBM26, RBM27, RBM47,
RCHY1, REPS2, RGS7BP, RHOQ, RIC1, RIMBP3C, RNF125, RNF141, RNF2, ROR2, RORA, RORB, RP11-178L8.4, RP2, RPAP3, RRAGC, RRAGD, RSBN1, RSPO2, RSRC2, RTCB, RTKN2, RWDD2B, SACK1F, SAMD4B,
SAMD8, SBF2, SCAI, SCARF1, SCHIP1, SCN2B, SCOC, SDAD1, SEL1L, SEMA4C, SENP1, SENP2, SENP7, SEPTIN11, SEPTIN3, SERTAD4, SERTM1, SF1, SF3B3, SH3GLB1, SHANK3, SHC3, SHISA9, SIAE, SIK2,
SIRPA, SIX2, SLAIN1, SLAIN2, SLC12A5, SLC16A14, SLC16A6, SLC23A2, SLC25A12, SLC26A9, SLC30A5, SLC30A8, SLC31A1, SLC35F1, SLC38A4, SLC38A9, SLC44A1, SLC5A3, SLC9A8, SLITRK3, SMAD7, SMIM14, SMIM15, SNAP25, SNTB1,
SNX30, SON, SOS1, SOWAHA, SP3, SPATA13, SPIN1, SPOCK2, SPPL2A, SRPK2, SRSF10, SRSF7, SS18L1, ST8SIA3, STOX2, STT3B, STYX, SUGP1, SYNCRIP, SYNE1, SYPL2, SYTL3, TAF9B, TBC1D1, TBC1D9,
TCF7L2, TDRD6, TEAD1, TENM1, TENT5C, TGIF2, THBS1, TLK2, TLL1, TLNRD1, TM7SF3, TMEM106B, TMEM120B, TMEM151B, TMEM168, TMEM200C, TMEM236, TMEM237, TMEM242, TNFRSF11A, TNFSF15, TNIK, TNPO1, TNRC6B, TNS3,
TOB2, TOGARAM1, TOR1B, TOX, TP53INP1, TPD52, TRABD2B, TRAK2, TRIM39, TRIM71, TRPM3, TRPM7, TSC1, TSPAN14, TTBK1, TTLL7, TWIST1, TXLNB, UBA2, UBB, UBE2J1, UBE2T, UBE2W, UBR3, UBXN2A,
UBXN2B, UNC119B, UNC5D, UNC80, UNKL, USP14, USP15, USP38, VAPA, VAPB, VAV3, VCAN, VCPIP1, VKORC1L1, VSTM4, WASL, WDFY2, WDR41, WDR75, WNK3, WRNIP1, YIPF4, YOD1, YTHDC1, YTHDF2,
ZBTB20, ZBTB34, ZBTB4, ZBTB43, ZC3H11A, ZCCHC14, ZDHHC2, ZDHHC3, ZFHX4, ZFP36L2, ZFX, ZFY, ZIC2, ZNF106, ZNF207, ZNF24, ZNF281, ZNF292, ZNF436, ZNF451, ZNF507, ZNF638, ZNF644, ZNF652, ZNF664,
ZNF697, ZNF703, ZNF704, ZNRF2, ZSWIM1, ZZZ3
